Relations of Homo sapiens MCTP1 in curated interaction databases, through Pathway Commons

MCTP1 interacts with BRD2 (BioGRID) [PMID 31753913]; MAPT (IntAct) [PMID 35063084]; MATR3 (IntAct/BioGRID) [PMID 30021884]; PRKN (BioGRID) [PMID 35256949].